microRNA set: MAP3K2
Species: Homo sapiens
Database: miEAA, NPInter mature

microRNAs (102):
hsa-miR-106a-3p, hsa-miR-106b-3p, hsa-miR-1178-3p, hsa-miR-1228-3p, hsa-miR-124-3p, hsa-miR-1243, hsa-miR-1257, hsa-miR-1258, hsa-miR-125b-5p, hsa-miR-1297, hsa-miR-133a-3p, hsa-miR-133b, hsa-miR-137-3p, hsa-miR-143-3p, hsa-miR-146a-3p, hsa-miR-148a-3p, hsa-miR-17-3p, hsa-miR-19a-3p, hsa-miR-20a-3p, hsa-miR-20b-3p, hsa-miR-223-3p, hsa-miR-26a-2-3p, hsa-miR-26b-3p, hsa-miR-29a-3p, hsa-miR-29b-2-5p,
hsa-miR-29c-3p, hsa-miR-302a-3p, hsa-miR-302b-3p, hsa-miR-302c-3p, hsa-miR-302d-3p, hsa-miR-302e, hsa-miR-3065-3p, hsa-miR-30a-3p, hsa-miR-30b-3p, hsa-miR-30c-1-3p, hsa-miR-30d-3p, hsa-miR-30e-3p, hsa-miR-3125, hsa-miR-3159, hsa-miR-3161, hsa-miR-3163, hsa-miR-3174, hsa-miR-320a-3p, hsa-miR-320b, hsa-miR-320c, hsa-miR-320d, hsa-miR-323a-3p, hsa-miR-330-3p, hsa-miR-331-3p, hsa-miR-335-3p,
hsa-miR-338-3p, hsa-miR-340-3p, hsa-miR-342-3p, hsa-miR-34c-3p, hsa-miR-3529-5p, hsa-miR-372-3p, hsa-miR-373-3p, hsa-miR-377-3p, hsa-miR-379-3p, hsa-miR-4257, hsa-miR-4282, hsa-miR-4311, hsa-miR-4465, hsa-miR-495-3p, hsa-miR-498-5p, hsa-miR-511-5p, hsa-miR-513a-3p, hsa-miR-519a-3p, hsa-miR-519b-3p, hsa-miR-519c-3p, hsa-miR-519d-3p, hsa-miR-520a-3p, hsa-miR-520b-3p, hsa-miR-520c-3p, hsa-miR-520d-3p,
hsa-miR-520e-3p, hsa-miR-520f-3p, hsa-miR-526b-3p, hsa-miR-539-5p, hsa-miR-548c-3p, hsa-miR-548e-3p, hsa-miR-548g-3p, hsa-miR-548p, hsa-miR-548t-5p, hsa-miR-548x-3p, hsa-miR-578, hsa-miR-590-3p, hsa-miR-615-3p, hsa-miR-629-3p, hsa-miR-642a-5p, hsa-miR-651-5p, hsa-miR-664a-3p, hsa-miR-7-1-3p, hsa-miR-7-2-3p, hsa-miR-767-3p, hsa-miR-875-3p, hsa-miR-9-3p, hsa-miR-922, hsa-miR-93-3p, hsa-miR-936,
hsa-miR-943, hsa-miR-944
